# ATP7B

Organism: Homo sapiens
Source: Harmonizome dataset Pathway Commons Protein-Protein Interactions
Set type: interacting protein
Association: protein-protein associations from low-throughput or high-throughput protein-protein interaction data
Measurement: association by data aggregation

ATPase, Cu++ transporting, beta polypeptide. This gene is a member of the P-type cation transport ATPase family and encodes a protein with several membrane-spanning domains, an ATPase consensus sequence, a hinge domain, a phosphorylation site, and at least 2 putative copper-binding sites. This protein functions as a monomer, exporting copper out of the cells, such as the efflux of hepatic copper into the bile. Alternate transcriptional splice variants, encoding different isoforms with distinct cellular localizations, have been characterized. Mutations in this gene have been associated with Wilson disease (WD). [provided by RefSeq, Jul 2008] (NCBI Entrez Gene Database, 540)

Genes (10):
- ATOX1 (antioxidant 1 copper chaperone)
- CLU (clusterin)
- COMMD1 (copper metabolism domain containing 1)
- DCTN4 (dynactin subunit 4)
- ELAVL1 (ELAV like RNA binding protein 1)
- GLRX (glutaredoxin)
- HNF4A (hepatocyte nuclear factor 4 alpha)
- HP (haptoglobin)
- UBC (ubiquitin C)
- ZBTB16 (zinc finger and BTB domain containing 16)

Link: http://www.ncbi.nlm.nih.gov/gene/540
